# regulation of cellular localization

Organism: Rattus norvegicus
Source: Gene Ontology annotations
Aspect: biological process
Further genes annotated only to more specific terms: 620
Evidence codes: IBA biological aspect of ancestor; IEA electronic annotation; IMP mutant phenotype; ISO sequence orthology; ISS sequence or structural similarity

Any process that modulates the frequency, rate or extent of a process in which a cell, a substance, or a cellular entity is transported to, or maintained in a specific location within or in the membrane of a cell.

Genes annotated directly (8):
- Camk2d (calcium/calmodulin-dependent protein kinase II delta): involved in, ISS; ISO
- Hnrnpab (heterogeneous nuclear ribonucleoprotein A/B): involved in, IMP PMID:21471000
- Kiaa1614 (KIAA1614 homolog): involved in, IBA
- Ogt (O-linked N-acetylglucosamine (GlcNAc) transferase): involved in, IEA
- Pard3 (par-3 family cell polarity regulator): involved in, IMP PMID:18621709
- Pard6a (par-6 family cell polarity regulator alpha): involved in, IMP PMID:18621709; IBA
- Pard6b (par-6 family cell polarity regulator beta): involved in, IBA
- Pten (phosphatase and tensin homolog): involved in, ISO

Identifier: GO:0060341
Synonyms: regulation of cellular localisation
Parent terms: is a regulation of localization; is a regulation of cellular process
Regulates: regulates cellular localization
Child terms with annotated genes: regulation of calcium ion transport into cytosol (22); regulation of intracellular transport (286); regulation of insulin secretion involved in cellular response to glucose stimulus (108); regulation of protein targeting to membrane (43); regulation of postsynaptic neurotransmitter receptor diffusion trapping (5); regulation of plasma membrane raft polarization (1); regulation of iron ion import across plasma membrane (4); regulation of protein localization to membrane (208); regulation of ribonucleoprotein complex localization (11)
